# GATA3 (GATA binding protein 3) (part 5 of 8)

Organism: Homo sapiens
Source: UniBind robust binding sites
Method: ChIP-seq peaks with a well-placed motif match, within 1000 bases of a transcription start site; from most of the collection's experiments

Genes with a site, most supported first, continued:
RPL9P30, LOC124904117, NSRP1, AC104984.2, hsa-mir-423, MIR423, MIR3184, AC011840.4, ENSG00000279337, ATAD5, TEFM, EVI2B, MIR4724, COPRS, RHOT1, LNCMB1, C17orf75, AC005899.1, LOC105371734, CCT6B, FNDC8, ENSG00000267618, ENSG00000275688, CCL15, TADA2A,
ACACA, ENSG00000275839, LOC105371757, RNA5SP440, ARL5C, CACNB1, ENSG00000265460, RARA, CCR7, KRTAP2-3, KRTAP2-4, KRTAP9-4, ODAD4, COASY, EZH1, AC100793.4, VPS25, RNU6-1137P, WHSC1L2P, ENSG00000288877, MEIOC, CCDC43, ENSG00000279879, ACBD4, HEXIM2-AS2,
ENSG00000289729, ITGB3, ENSG00000259753, KPNB1-DT, LRRC46, PNPO, ENSG00000234494, NFE2L1, AC091180.3, SPOP, DLX4, ENSG00000253102, LRRC59, SPAG9, NME1-NME2, NME1, HLF, LOC101927389, NOG, LOC101927557, ENSG00000280028, MKS1, LPO, LOC105371841, SUPT4H1,
RNVU1-34, RAD51C, TEX14, IGBP1C, PPM1E, MIR301A, YPEL2, DHX40, CLTC, AC091271.1, VMP1, PTRH2, ENSG00000280852, H3P42, ENSG00000213228, LINC02875, INTS2, LOC105371856, MAP3K3, POLG2, DDX5, CEP95, ENSG00000266155, ENSG00000272346, ENSG00000280299,
AMZ2P1, ENSG00000265883, AXIN2, AC007448.5, KPNA2, AC005332.6, AMZ2, ARSG, SLC16A6, AC079210.1, ABCA9-AS1, CD300A, NHERF1, ENSG00000266036, MIR3615, CDR2L, MRPL58, RNU6-362P, NT5C, MRPS7, GGA3, SLC25A19, MYO15B, MRPL38, PRPSAP1,
ENSG00000279572, LINC01987, TMC6, ENSG00000267737, LOC124900399, LGALS3BP, C1QTNF1, EIF4A3, ENSG00000279259, SLC26A11, SGSH, RNF213, AC139149.1, AC139530.1, ENSG00000262660, MRPL12, NARF, NARF-AS2, FOXK2, AP001178.3, YES1, ENSG00000263505, ENSG00000286975, ENSG00000264150, LINC01895,
GAPLINC, GACAT2, AP005899.1, RALBP1, AP001381.1, PPP4R1, RNA5SP449, LINC01255, CHMP1B, ENSG00000267661, AP005264.4, ENSG00000279285, ENSG00000267239, MIMS1, LINC01443, AP005901.6, RBBP8-AS1, RPL23AP77, PSMA8, PCAT18, LRRC37A7P, ENSG00000289064, RNF125, ENSG00000263917, AC007998.4,
LOC101927879, ENSG00000225253, LINC00907, SLC14A2, ENSG00000288545, HAUS1, ARK2N, ENSG00000267764, C18orf32, AC100778.2, AC100778.3, MIR1539, SNORD58A, SKA1, MAPK4, SNORA37, ENSG00000264564, LINC01929, ST8SIA3, AC090340.1, ATP8B1-AS1, LOC124900406, CPLX4, PMAIP1, AC113137.1,
AC105094.2, ENSG00000265698, LINC02864, AC015819.2, PTGR3, AC093330.3, AC125437.1, TXNL4A, TPGS1, ENSG00000266933, STK11, CIRBP, TCF3, AC005256.1, MKNK2, TJP3, TMIGD2, FEM1A, AC005523.1, AC005523.2, TINCR, ENSG00000267314, RFX2, ENSG00000214347, SH2D3A,
ARHGEF18, ZNF358, PET100, ENSG00000268400, MAP2K7, AC010336.1, SNAPC2, AC010336.6, AC022146.2, ZNF558, AC008734.2, ZNF699, ZNF266, ENSG00000287275, ZNF561, ZNF562, DNMT1, ICAM1, ATG4D, LDLR, ANGPTL8, AC011472.3, ENSG00000214189, ENSG00000290812, ZNF20,
WDR83OS, ENSG00000269590, GET3, AC018761.3, JUNB, THSD8, GCDH, MIR5695, STX10, C19orf53, AC008686.1, RLN3, IL27RA, AC022098.2, OR10B1P, RAB8A, AP1M1, AC020911.3, KLF2-DT, ENSG00000290070, EPS15L1, F2RL3, ENSG00000269095, PGLS, PGLS-DT,
RPL18A, CCDC124, ENSG00000273654, IL12RB1, MPV17L2, JUND, MIR3188, AC010335.1, UPF1, SUGP2, ARMC6, ENSG00000266904, ZNF56P, ZNF486, BNIP3P22, ZNF66, ZNF85, ENSG00000268357, ZNF429, BNIP3P26, BNIP3P37, VN1R92P, ZNF726, LINC02987, ZNF507,
ENSG00000290058, ENSG00000267714, LSM14A, LOC124904695, GRAMD1A, MIR5196, TMEM147, TMEM147-AS1, WDR62, THAP8, ZFP14, ENSG00000266973, ZFP82, AC092295.1, ZNF260, AC016590.2, ZNF540, ZFP30, ENSG00000267319, AC008395.1, C19orf33, ENSG00000267375, ECH1, MRPS12, AC011455.6,
PAK4, IFNL1, GMFG, AC011445.2, MIR4530, PLEKHG2, RPS16, ZNF546, ZNF780A, AC005614.1, ENSG00000269749, AKT2, PRX, ENSG00000171570, CYP2A7P2, AC011510.1, EXOSC5, BCKDHA, ENSG00000268034, CEACAMP9, AC005392.1, PSG4, PLAUR, IRGC, ZNF45,
CEACAM19, BCAM, NKPD1, TRAPPC6A, BLOC1S3, RTN2, PPM1N, OPA3, IRF2BP1, MYPOP, NANOS2, CCDC61, ENSG00000279161, BBC3, INAFM1, NOP53, PLA2G4C, CARD8, CARD8-AS1, ODAD1, FTL, AC026803.2, TRPM4, PRMT1, AP2A1,
NR1H2, ENSG00000269181, ENSG00000289967, ZNF350, ZNF614, ZNF432, ZNF808, AC022150.2, ZNF611, ZNF28, ZNF813, ENSG00000270347, LENG1, ENSG00000235181, UBE2S, EDDM13, ZNF460-AS1, ZNF550, ZNF416, ZNF776, ZSCAN18, UBE2M, ENSG00000267858, MZF1, RPL23AP79,
AC144450.1, AC010907.2, ENSG00000229550, ITGB1BP1, YWHAQ, LOC124900530, AC092687.2, ATP6V1C2, MIR548S, MIR3681HG, NBAS, LOC124900535, AC010745.4, RHOB, ENSG00000290108, HS1BP3, FKBP1B, EFR3B, ENSG00000235072, ENSG00000224220, SELENOI, TMEM214, CAD, NRBP1, AC104695.3,
SNORD53, SNORD53B, YPEL5, LCLAT1, VIT, ARL14EPP1, AC007390.2, ENSG00000235848, SRSF7, MAP4K3-DT, ENSG00000227028, PKDCC, EML4-AS1, VDAC1P13, RPS13P3, AC010883.3, LINC01126, LRPPRC, ENSG00000288707, AC009236.1, RN7SL817P, CRIPT, ENSG00000279254, AC073283.1, RN7SKP119,
LOC105374593, RNU7-172P, RNU6-433P, CFAP36, PPP4R3B-DT, ENSG00000202344, ENSG00000272180, ACTG1P22, FANCL, AC007250.1, PAPOLG, LOC107985767, ENSG00000289855, ENSG00000289247, AC092567.2, LGALSL, LINC02579, SERTAD2, AC007880.1, LINC02245, RN7SL211P, ENSG00000172974, ACTR2, VTRNA2-2P, AC007389.5,
MEIS1, C1D, LINC01890, LOC100421347, GFPT1, ENSG00000289250, ENSG00000235035, ATP6V1B1-AS1, NAGK, AC007881.3, ZNF638, ENSG00000289327, SPR, SFXN5, TPRKB, STAMBP, ENSG00000271536, MOB1A, SLC4A5, MOGS, AC005041.5, TTC31, CCDC142, TLX2, AUP1,
HTRA2, DOK1, SEMA4F, GAPDHP57, GCFC2, AC005034.6, USP21P2, DNAH6, CAPG, MAT2A, PARTICL, GGCX, VAMP8, RNF181, ENSG00000288858, USP39, AC012511.1, ANAPC1P5, ENSG00000261522, MAL, ZNF2, ENSG00000289685, KCNIP3, TRIM43B, ENSG00000238162,
ENSG00000270748, EIF5B, AFF3, LINC01104, TBC1D8, TBC1D8-AS1, ENSG00000288948, MRPS9-AS2, ENSG00000235522, AC018878.1, SULT1C4, GCC2-AS1, ENSG00000236555, TTL, IL1A, IL36A, PAX8-AS1, AC104653.2, ACTR3, AC110769.2, LOC124907878, RALB, ENSG00000213239, AMMECR1L, RPL14P6,
ENSG00000291116, FAM168B, ENSG00000225448, RAB6D, AC073869.5, ENSG00000226886, GPR39, NCKAP5-AS1, ENSG00000232474, MGAT5, RAB3GAP1, CXCR4, ENSG00000289974, LOC105373643, KYNU, AC079793.1, ORC4, MBD5, ENSG00000228848, RBM43, RIF1, STAM2, AC079790.2, FMNL2, AC012501.2,
CYTIP, LINC02478, RBMS1, SLC4A10, FIGN, TTC21B, SCN9A, SSB, AC007405.4, DCAF17, METTL8, METAP1D, ALDH7A1P2, LOC100289479, OLA1, CIRSR, SCRN3, ATF2, MTX2, OSBPL6, AC010680.5, AC010680.1, CWC22, UBE2E3, ITGA4,
RNU6ATAC19P, RN7SL267P, ITGAV, GULP1, AC013439.2, HIBCH, MFSD6, ENSG00000290089, GLS, CAVIN2, LOC124906142, GTF3C3, SF3B1, SATB2, RN7SL717P, ENSG00000183308, MTND5P25, CATSPERT, ENSG00000227454, MTND3P17, MTCO3P17, MTND4LP17, ENSG00000270664, ENSG00000289294, ENSG00000238285,
ABI2, ENSG00000227946, NDUFS1, HMGN1P6, RN7SKP260, FASTKD2, MDH1B, CPO, KLF7, MIR7845, AC007879.1, AC083900.1, UNC80, AC006994.2, MTND2P23, AC093865.1, ENSG00000289002, AC072062.1, PECR, TMEM169, SMARCAL1, ENSG00000235042, CXCR1, USP37, CNOT9,
FEV, NHEJ1, ABCB6, DNPEP-AS1, AC053503.5, ENSG00000278083, AC013448.1, MIR4439, AC062015.1, IRS1, AC010735.2, RHBDD1, SLC19A4P, DAW1, ENSG00000183514, LOC124907995, SP140L, CAB39, PSMD1, COPS7B, ENSG00000260622, CHRND, AC114812.2, AC093915.1, AC084030.1,
MIR6811, RAMP1, IFT54, GPC1-AS1, AGXT, SNED1, SEPTIN2, DTYMK, C20orf96, ZCCHC3, NSFL1C, SIRPB3P, ENSG00000241690, C20orf141, RN7SL555P, DDRGK1, AL121781.1, PRNP, ENSG00000231071, LOC101929413, LOC102606466, AL133331.1, ENSG00000234265, FLRT3, RPS27AP2,
LOC100286962, RIN2, AL121759.2, XRN2, ENSG00000234862, LOC284788, LINC00656, AL110503.1, PYGB, GINS1, ENSG00000228593, AL078587.1, AL078587.2, DUX4L33, CFTRP2, HM13, MCTS2, TTLL9, C20orf203, AL035071.2, LOC119746555, RALY, RALY-AS1, AL031668.1, XPOTP1,
PIGU, ENSG00000261582, UQCC1, ENSG00000230155, FER1L4, AAR2, DSN1, LOC100419562, GHRH, AL109614.1, ENSG00000235044, RN7SL237P, SNHG17, RPS3P2, LOC124900461, R3HDML-AS1, SERINC3, KCNK15, LINC01260, AL021578.1, PCIF1, AL162458.1, RNU6-497P, AL133342.1, DDX27,
SNORD12, SNORD12B, ENSG00000277967, B4GALT5, RN7SL672P, RIPOR3-AS1, RPL29P35, ZFP64, AL391097.3, AL109806.2, TFAP2C, LOC105372686, MTND1P9, MIR298, MIR548AG2, ENSG00000289236, RPS21, RPS21-DT, SLCO4A1, LINC00659, DIDO1, YTHDF1, ENSG00000268858, PCMTD2, HSPA13,
LOC105372738, ENSG00000279648, CHODL, LINC00158, MRPL39, APP, AP001599.1, MIR4759, LOC124905067, RWDD2B, USP16, AF129075.2, ENSG00000236056, GRIK1, TIAM1, SNORA80A, EVA1C, ENSG00000238220, GART, SON, DONSON, ENSG00000237945, SETD4, ENSG00000236677, CBR3,
ENSG00000223741, RNU6-696P, AP001432.1, DSCR10, LOC100288590, KCNJ15, ENSG00000237609, AF064860.1, LINC00323, BACE2, MIR3197, AP001619.1, RRP1, UBE2G2, ENSG00000236519, ITGB2-AS1, LINC01694, PRMT2, CECR2, UFD1, CDC45, SNAP29, PI4KA, MIR649, LRRC74B,
ENSG00000206145, ENSG00000290799, UBE2L3, YDJC, IGLV2-14, ENSG00000288861, ENSG00000211673, LOC124905170, RPS10P30, ENSG00000235689, ADORA2A, SNRPD3, GUCD1, GGT1, AL022329.2, CRYBB1, RN7SL757P, AC000035.1, ZMAT5, UQCR10, AC004882.3, LIF-AS1, RNU6-564P, AC004832.4, AC004832.5,
MTFP1, MORC2, TUG1, DEPDC5, ENSG00000227813, Z95114.4, Z82215.1, GGA1, MICALL1, APOBEC3C, ENSG00000284554, RPL3, SYNGR1, ATF4, SACK1F, ADSL, ENSG00000284431, SLC25A17, RBX1, CCDC134, SEPTIN3, POLDIP3, Z93241.1, RNU12, PRR5,
NUP50-DT, PPARA, TRNT1, SETMAR, MRPS10P2, ITPR1-DT, BRPF1, RPUSD3, CIDECP1, ENSG00000288969, LOC102723663, TAMM41, RPL32, LINC00620, RNU6-454P, DPH3, OXNAD1, LINC00690, AC010139.1, ENSG00000226441, EFHB, ENSG00000223791, THRB, ENSG00000228791, CMC1,
ENSG00000283563, RBMS3-AS1, H3P11, ENSG00000288926, GPD1L, ARPP21-AS1, RFC3P1, MLH1, EPM2AIP1, AC097359.3, APRG1, RPSA, EIF1B, ENTPD3-AS1, ENSG00000291315, ZNF621, AC009743.1, CTNNB1, ULK4, CCDC13, TCAIM, AC104187.1, ZNF445, KIAA1143, KIF15,
ZDHHC3, SACM1L, ENSG00000230530, ENSG00000288720, CCR2, LRRC2-AS1, CCDC12, NBEAL2, PTPN23, PTPN23-DT, CDC25A, NME6, SLC26A6, ENSG00000228350, MIR4271, USP4, APEH, IP6K1, INKA1, MIR5193, MON1A, RBM6, HYAL3, NAA80, RNA5SP131,
DCAF1, RAD54L2, IQCF5, ABHD14B, GNL3, SNORD19, ENSG00000252787, ENSG00000280904, ITIH4, ENSG00000174840, AC092418.2, ARF4, ENSG00000272146, DENND6A, DENND6A-DT, AC116036.2, FAM107A, SNRPB2P1, FHIT, PTPRG-AS1, ENSG00000239926, ADAMTS9-AS1, RNPC3P1, SAMMSON, AC134508.2,
AC129807.1, RNU6-1129P, ENSG00000239614, AC026100.1, AC117460.1, OR5H3P, OR5H6, GPR15, ADGRG7, ENSG00000243495, TFG, ENSG00000242573, IMPG2, SENP7, PCNP, ZBTB11, ZBTB11-AS1, NFKBIZ, RDUR, CBLB, ENSG00000288848, ENSG00000239828, LOC124906382, ENSG00000241257, PLCXD2,
ENSG00000240766, MIR567, LOC105374041, CD200R1L, CD200R1, LOLI1, SIDT1, USF3, QTRT2, CCDC191, ENSG00000242816, B4GALT4, PLA1A, POPDC2, ENSG00000240774, RABL3, GTF2E1, ARGFX, RNU4-62P, RN7SL172P, GOLGB1, ENSG00000288868, LINC02035, HACD2, RNA5SP137,
RNU6-232P, SNX4, SLC41A3-AS1, RNA5SP138, TPRA1, DNAJB8, RPN1, H1-10, ENSG00000206417, GSTO3P, NEK11, MRPL3, LOC105374114, ENSG00000214301, RYK, AC072039.2, STAG1, STAG1-DT, SLC35G2, NME9, GK5, XRN1, ATR, RNA5SP143, PCOLCE2,
LNCSRLR, ENSG00000279320, LINC02032, AC092958.4, CPA3, GYG1, TM4SF4, ENSG00000289086, P2RY14, DHX36, MISO1, PTX3, TRIM59-IFT80, SPTSSB, ENSG00000241767, ENSG00000242326, AC026353.1, GOLIM4, AC069243.1, AC124893.1, RNU2-20P, RPL21P43, ACTRT3, AC078802.1, ENSG00000244193,
AC073288.1, FNDC3B, MIR4789, RNU6-681P, LOC124900562, ENSG00000237978, MFN1, H3P13, USP13, FXR1, MCCC1, ALG3, PSMD2, ENSG00000229704, EHHADH, MIR5588, MAP3K13, IGF2BP2, ENSG00000283390, ADIPOQ, P3H2, P3H2-AS1, GMNC, ENSG00000225473, ENSG00000233058,
ENSG00000288979, ENSG00000229334, XXYLT1-AS2, RN7SL36P, RPL24P6, SDHAP2, AC233280.1, RNU6-910P, RN7SL738P, UBXN7-AS1, UBXN7, NRROS, ENSG00000288990, CEP19, RNU4-89P, AC016949.1, NCBP2, NCBP2AS2, LRCH3, LMLN, ENSG00000215367, NELFA, CFAP99, SLC75A1, RGS12,
TMEM128, ENSG00000289032, STX18, STX18-AS1, STK32B, LINC01587, ENSG00000287786, S100P, AC097382.3, AFAP1-AS1, TRMT44, ENSG00000251296, LOC100422637, AC108037.1, ENSG00000288951, FBXL5, FGFBP2, ENSG00000283219, LAP3, PPARGC1A, TBC1D19, ENSG00000251438, RELL1, TBC1D1, LINC01259,
ENSG00000231160, LIAS, RPL9, AC108471.3, RNA5SP159, PDS5A, AC095057.3, CHRNA9, RNU6-1195P, LIMCH1, ENSG00000249216, ATP8A1, ENSG00000260519, SLAIN2, OCIAD1, USP46, AC110792.2, RN7SKP30, ENSG00000272969, RN7SL492P, IGFBP7-AS1, LINC02380, AC019133.1, ENSG00000205682, RNA5SP527,
STAP1, UBA6, UBA6-DT, HTN3, HTN1, CSN3, ENAM-AS1, GRSF1, MOB1B, MOB1B-AS1, SLC4A4, ENSG00000250877, CXCL6, CXCL3, MTHFD2L, AC093677.2, RCHY1, THAP6, CDKL2, NAAA, SDAD1, SCARB2, ENSG00000233860, CXCL13, ENSG00000266270,
PRKG2, LINC00575, COPS4, HELQ, MRPS18C, SLC10A6, AC107067.1, PYURF, PIGY, PIGY-DT, TIGD2, MMRN1, AC004054.1, ENSG00000279013, STPG2, RAP1GDS1, ENSG00000214559, TSPAN5, ENSG00000251437, SLC39A8, ENSG00000246560, SLC9B2, TACR3, AC004053.1, LOC100288146,
TBCK, RPL34, RPL34-DT, ETNPPL, ENSG00000249257, MCUB, ELOVL6, MIR367, ANK2-AS1, TRAM1L1, ARLN, MAD2L1, ENSG00000250938, EXOSC9, AC053545.1, ENSG00000224786, AFG2A, ENSG00000289869, HSPA4L, AC093591.2, PLK4, MFSD8, ABHD18, ENSG00000280711, R3HDM2P1,
ENSG00000241411, ENSG00000280352, LINC00616, RNU6-1074P, ENSG00000201533, ENSG00000290022, ENSG00000196951, NOAZFP, INPP4B, GAB1, SMAD1, AC093864.1, LSM6, ENSG00000288998, EDNRA, LINC02507, ARHGAP10, NR3C2, RNA5SP168, AC097375.5, AC023424.3, MIR4453HG, MIR4453, RPS14P6, RNU6-1196P,
ENSG00000250771, MAP9, MTND2P33, MTND1P22, ENSG00000249013, GASK1B, TOMM22P4, NPY5R, RN7SKP105, LOC100420385, TMEM192, ENSG00000249623, RPL9P16, RNY4P17, LOC124900869, LINC02174, MIR548T, SAP30, LINC02268, SPATA4, SPCS3-AS1, ENSG00000249084, AGA, ENSG00000251504, RPL19P8,
AC093840.2, ENSG00000250636, RNU6-335P, LINC02363, ENSG00000271538, CASP3, PRIMPOL, SLC25A4, MTNR1A, ENSG00000272297, ENSG00000249539, ENSG00000275826, SDHA, CCDC127, ENSG00000260774, ENSG00000286001, ENSG00000247872, MRPL36, AC010634.1, ICE1, ICE1-DT, MIR4458HG, ENSG00000280016, CCT5, ATPSCKMT,
CMBL, MARCHF6, MARCHF6-DT, DNAH5, OTULIN, OTULIN-DT, AC022113.1, BASP1-AS1, TAF11L2, ENSG00000248160, RN7SL58P, ENSG00000245662, AC099499.2, ENSG00000250984, C5orf22, DROSHA, AMACR, ENSG00000289791, TTC23L, TTC23L-AS1, PRLR, ENSG00000248969, SKP2, LMBRD2, AC008957.2,
CPLANE1, ENSG00000249071, EGFLAM, EGFLAM-AS2, ENSG00000250629, TTC33, PRKAA1, RNU7-161P, ENSG00000248668, AC008875.3, NIM1K, PAIP1, PARP8, ENSG00000289056, MOCS2, MOCS2-DT, FST, ENSG00000249069, ENSG00000280159, GZMOP, ENSG00000250853, RPL17P22, ENSG00000235635, NDUFB4P2, SMIM15,
ENSG00000251279, RPL35AP14, ENSG00000248846, SLC30A5, CDK7, AK6, RAD17, TAF9, MAP1B, PTCD2, BTF3, ENSG00000272525, NSA2, GFM2, GCNT4, SUMO2P5, ANKRD31, ENSG00000242198, HMGB1P35, ALDH7A1P1, ENSG00000249372, LHFPL2, MSH3, DHFR, LINC03195,
AC026726.1, ATG10, RNU4-11P, AC114928.1, ENSG00000251585, MEF2C, MEF2C-AS1, ARRDC3, ARRDC3-AS1, FAM81B, RIOK2, AC008883.3, ENSG00000176183, LOC105379100, PAM, PDZPH1P, ENSG00000278958, LINC01950, FBXL17, ENSG00000286503, ENSG00000289260, ENSG00000270779, RN7SKP57, AK3P4, CMC1P2,
TMED7, TMED7-TICAM2, AC114311.1, RNU4-69P, SRFBP1, LOX, CSNK1G3, ENSG00000288766, AC109464.2, ENSG00000248752, LINC02039, ENSG00000250602, ENSG00000221562, FNIP1, ENSG00000273217, ENSG00000279584, ENSG00000231585, ENSG00000281938, ENSG00000235775, GDF9, UQCRQ, RPS10P11, PCBD2, ENSG00000279799, SLC25A48-AS1,
SLC25A48, CDC23, RNU6-572P, ENSG00000280987, SNHG4, PAIP2, SLC23A1, H3P25, CYSTM1, ANKHD1, ANKHD1-DT, ANKHD1-EIF4EBP3, APBB3, SLC35A4, ENSG00000288892, AC244517.1, PCDHB4, PCDHB11, PCDHGA7, DIAPH1, ENSG00000228737, PCDH1, ENSG00000236714, LARS1, RN7SL791P,
PPP2R2B, C5orf46, ENSG00000248647, AC012613.2, RNU6-588P, ENSG00000241907, PDGFRB, NDST1, IRGM, AC026688.2, MRPL22, RNU2-48P, PTTG1, GABRG2, HMMR, NUDCD2, SPDL1, DOCK2, LINC01366, ENSG00000288615, FBXW11, ENSG00000288799, LOC105377730, ENSG00000289170, ENSG00000290019,
HRH2, RNF44, NSD1, RGS14, ENSG00000248996, PDLIM7, FAM193B, ENSG00000272459, ZNF354B, RNF130, ENSG00000250900, WRNIP1, LINC01011, NQO2, RIPK1, AL138831.2, ENSG00000288904, PRP4K, AL138831.1, AL034376.2, PSMC1P11, CDYL, CDYL-AS1, ENSG00000288548, SNAPC5P1,
ENSG00000181355, MAK, ELOVL2, ELOVL2-AS1, AL445430.2, HIVEP1, LOC100130357, MCUR1, AL022396.1, CD83, AL353152.1, RNU6-522P, ENSG00000217078, FAM8A1, NHLRC1, MBOAT1, ENSG00000289368, DCDC2, TDP2, ACOT13, LOC105374981, AL133268.3, H2AC6, H2BC4, H2BC8,
H3C7, BTN3A1, BTN2A1, H2AC11, MIR3143, ENSG00000278332, LINC01012, H3C11, H3C12, OR2B2, ZSCAN12, ENSG00000286819, Z98745.2, HCG15, ZDHHC20P1, AL645939.4, AL645939.5, ENSG00000237042, ENSG00000227262, HLA-K, HLA-A, ENSG00000227766, TRIM26, HCG18, ENSG00000270604,
ATAT1, C6orf136, MDC1-AS1, PSORS1C1, CDSN, DDX39B, DDX39B-AS1, SNORD84, C6orf47, CLIC1, SNORD48, SNHG32, MIR1236, ENSG00000286974, LOC100507547, ENSG00000285085, PBX2, TAP1, PSMB9, HLA-DMB, AL645941.1, HCG25, ENSG00000289975, PFDN6, WDR46,
MIR6834, KIFC1, CUTA, SYNGAP1, CYCSP55, MIR6835, RPS10, RPS10-NUDT3, MAPK13, SRSF3, RAB44, TBC1D22B, TMEM217, TMEM217B, CCDC167, KIF6, TFEB, CCND3, MRPS10, TBCC, AL035587.3, PEX6, CUL9, LOC124900224, LINC01512,
TMEM63B, MIR4642, RCAN2-DT, MIR133B, EFHC1, TRAM2, TRAM2-AS1, GSTA3, ENSG00000146147, TINAG, GFRAL, LGSN, PHF3, EYS, SMAP1, RNU6-411P, SLC17A5, ENSG00000237174, LOC124901509, AL132875.3, LINC02542, ENSG00000230852, ENSG00000219604, TBX18-AS1, ENSG00000287294,
ENSG00000220831, ENSG00000216324, ENSG00000234426, LYRM2, ENSG00000287789, MAP3K7, RPL5P19, FBXL4, COQ3, USP45, TSTD3P, ASCC3, ENSG00000260000, HACE1, LIN28B, LINC02532, MTRES1, SNX3, ENSG00000286562, SESN1, REV3L, TRAF3IP2-AS1, LINC02541, ENSG00000289198, HDAC2,
ENSG00000228624, AL050331.2, CALHM4, RWDD1, GOPC, FAM184A, GJA1, RNA5SP216, VIM2P, L3MBTL3, ENSG00000200895, ENSG00000219532, CCN2, MOXD1, HLFP1, ENSG00000216753, RN7SKP299, ENSG00000220412, ENSG00000237499, ENSG00000274594, NHSL1, TXLNB, CITED2, LINC02941, LOC153910,
ENSG00000276680, HYMAI, EPM2A, AL023806.1, KATNA1, NUP43, PCMT1, ULBP2, PLEKHG1, MTHFD1L, ENSG00000223039, ZBTB2, HSPA8P15, VIP, TFB1M, TMEM242, ENSG00000271040, SRP72P2, AL627422.2, PACRG, PRKN, RNU6-730P, AL627443.3, SFT2D1, LOC100289495,
LOC441179, AL136129.1, C6orf120, AL603783.1, MIR4644, AC093627.7, PDGFA-DT, EIF3B, AMZ1, AC006483.2, ANKRD61, RNU6-218P, EIF2AK1, ZDHHC4, ZNF12, AC004948.1, ICA1, AC004160.1, LOC124900237, DGKB, SNX13, ENSG00000279048, ENSG00000226522, ENSG00000179460, IL6,
HYCC1, KLHL7, ENSG00000230658, ENSG00000227436, AC003087.1, AC003093.1, SPMIP4, ENSG00000290025, NFE2L3, CBX3, ENSG00000213786, ENSG00000224322, HIBADH, TAX1BP1-AS1, LOC105375216, ENSG00000290103, PPP1R17, AC018637.1, NPSR1-AS1, ENSG00000287249, AOAH, RPS10P14, TRGV9, TRGV7, TRGV5P,
TRG-AS1, TRGV1, VPS41, ENSG00000188185, MPLKIP, SUGCT, INHBA-AS1, BLVRA, URGCP, URGCP-MRPS24, UBE2D4, POLR2J4, ENSG00000273432, ENSG00000290872, POLM, POLD2, NUDCD3, AC004938.2, ZMIZ2, MIR4657, ENSG00000290107, LINC03211, ENSG00000225507, DDX43P2, FIGNL1,
MRPS17, LINC02848, AC092634.4, ENSG00000224669, CCT6P1, LINC03006, CCT6A2P, ENSG00000271064, STAG3L4, MTCO3P41, NSUN5, LIMK1, ENSG00000280388, STYXL1, MDH2, CCDC146-AS1, AC006043.1, EIF4EP4, ENSG00000233491, ENSG00000228928, PEX1, RBM48, AC000065.2, CDK6, COL1A2,
ENSG00000219807, ENSG00000290101, SEM1, CYP3A137P, MBLAC1, RPL7P60, LAMTOR4, ENSG00000288976, GAL3ST4, ZCWPW1, ENSG00000289760, LRCH4, TRIM56, NFE4, PSMC2, ENSG00000235354, ENSG00000225329, AC005050.3, AC004917.1, DUS4L, COG5, DUS4L-BCAP29, ENSG00000250474, SLC26A4, IMMP2L,
LINC01393, CAV2-DT, ST7-AS1, ENSG00000273596, ENSG00000288635, ENSG00000213050, ENSG00000227532, ENSG00000213310, ENSG00000226636, ZNF800, LINC03012, ENSG00000228700, HILPDA, HILPDA-AS1, ENSG00000273184, ZC3HC1, AC007938.1, MKLN1, PLXNA4-AS2, BPGM, CALD1, RNF14P4, AC009542.1, LOC124900235, LUC7L2,
FMC1, FMC1-LUC7L2, AC083880.1, MRPS33, PRSS58, TRBV7-3, TRBV5-5, TRBV6-7, TRBV12-4, TRBV23-1, TRBVB, RNY4, ENSG00000215311, AC004877.1, LINC00996, EIF2AP1, GIMAP7, RHEB, GALNT11, ENSG00000217825, RPL26P23, ENSG00000236018, ERICH1, AC245519.1, LINC03021,
ANGPT2, AF233439.2, PRAG1, MIR124-1HG, PRSS51, MICU3, ENSG00000289225, FGL1, NAT1, PSD3, LOC100128993, ATP6V1B2, LZTS1, REEP4, AC105046.2, RHOBTB2, TNFRSF10A, TNFRSF10A-DT, LOXL2, LOC105379327, SLC25A37, ENSG00000253670, MIR6876, GNRH1, TRIM35,
EPHX2, CCDC25, EXTL3, AC108449.2, LINC02099, MIR3148, MBOAT4, SMIM18, UBXN8, AC124067.2, LINC01605, DDHD2, AC084024.4, NSD3, AC087623.2, TACC1, HTRA4, AC108863.2, SNORD38D, LOC105379388, GINS4, ENSG00000254131, SLC20A2, AC090739.1, HGSNAT,
ENSG00000290028, PRKDC, ENSG00000289275, PCMTD1, ENSG00000228801, SBF1P1, AC087664.1, ENSG00000253879, CHD7, LINC00967, C8orf44, SULF1, ENSG00000287230, MSC-AS1, ENSG00000253784, CRISPLD1, AC138646.1, ZNF704, LOC105375924, AC060765.1, LRRCC1, E2F5, ENSG00000260493, AC100801.1, NECAB1,
SLC26A7, RBM12B, RBM12B-DT, RBM12B-AS1, PDP1, MIR378D2HG, MIR378D2, ENSG00000275386, CFAP418, UQCRB, SDC2, MATN2, RPL30, ENSG00000288752, RN7SKP85, LOC100420057, COX6C, AC105328.1, FBXO43, RNF19A, LOC124901990, AP000424.2, ENSG00000254063, UBR5, ENSG00000289653,
AC025370.1, RIMS2, AP000428.1, AC025508.1, ENSG00000289094, AC022634.2, LOC101927413, LOC100420746, MIR3610, ENSG00000242206, TNFRSF11B, COLEC10, CCN3, AC100872.2, DERL1, ATAD2, FER1L6-AS1, AC100871.2, ZNF572, ENSG00000253111, SOD1P3, RNU6-869P, LOC105375750, AC100822.1, ENSG00000254275,
AC011257.1, TMEM71, ENSG00000278454, ENSG00000289405, AC083843.2, ENSG00000253288, ENSG00000279766, MIR151A, ENSG00000254197, THEM6, LNCOC1, AC108002.1, MINCR, ENSG00000181135, PUF60, ENSG00000287222, PLEC, MROH1, RPL8, MIR6850, ZNF7, AL158832.1, PUM3, ENSG00000232104, AK3,
GLDC, MAHAC, KDM4C, AL135923.1, NFIB, FREM1, LINC03041, SAXO1, RRAGA, ACER2, AL391834.3, MLLT3, HACD4, TUBB8P1, CAAP1, PLAA, AL360014.1, TOPORS, TZMP1, ENSG00000288684, SUGT1P1, CYP4F26P, PRSS3, DCAF12, NUDT2,
KIF24, SIGMAR1, LOC100420114, AL355377.4, FANCG, UNC13B, CD72, GBA2, RGP1, MSMP, HINT2, RNU7-124P, ATP5F1AP1, FXN, ENSG00000285130, APBA1, AL162412.1, MAMDC2-AS1, TRPM3, CEMIP2, ZFAND5, ENSG00000230003, AL451127.2, GNA14-AS1, TLE4,
MTND2P9, MTCO1P51, TLE1-DT, RNU6-1035P, SPATA31B1P, ENSG00000237529, KIF27, AL354897.1, GAS1RR, ENSG00000288968, ENSG00000229288, AL390791.1, SEMA4D, AUH, SPTLC1, IARS1, ASPN, MIRLET7A1HG, ERCC6L2, CDC14B, ZNF510, AL445531.1, NANS, TGFBR1, CAVIN4,
ENSG00000238143, ENSG00000234502, ZNF189, RNF20, PGAP4, SMC2, CT70, SVEP1, RNY4P18, LRRC37A5P, SHOC1, UGCG, ENSG00000259953, ENSG00000225513, RNA5SP295, PTBP3, WDR31, ALAD, ZNF618, COL27A1, LOC645266, TNC, ENSG00000274755, TRIM32, ASTN2,
RN7SKP125, PSMD5, TRAF1, STOM, TTLL11, OR1L3, ZBTB26, AL589923.1, AL445222.1, ZNF79, PIP5KL1, AL360268.2, SLC25A25, BBLN, SLC27A4, ENDOG, PHYHD1, NUP188, DOLK, NTMT1, PTGES, ABL1, LOC128092248, GTF3C4, DDX31,
AL445645.1, SARDH, VAV2, PPP1R26-AS1, UBAC1, SEC16A, NALT1, MIR4674, RABL6, ENSG00000148362, RNF229, TOR4A, ARRDC1, ENSG00000283411, EHMT1, ENSG00000290588, MT-TI, MT-TQ, MT-TM, MT-ND5, MT-TH, MT-TS2, MT-TL2, MT-TT, MT-TP,
CRLF2, XG, ARSF, BX842570.1, PUDP, MIR4767, FAM9B, LINC01203, TCEANC, GPM6B, PIR, CLTRN, ENSG00000285602, CA5BP1, SCML1, ENSG00000227873, PPEF1, EIF1AX, PRDX4, ACOT9, EIF2S3, ZFX, EEF1B2P3, MAGEB2, ENSG00000226781,
AL592043.1, LOC100420325, AL121578.3, ENSG00000283737, ENSG00000287223, UBA1, USP11, UXT, UXT-AS1, TBC1D25, SUV39H1, GATA1, GRIPAP1, WDR45, TSPYL2, HSD17B10, FAM120C, RRAGB, UBQLN2, ZC4H2, ZC3H12B, YIPF6, ENSG00000289038, RNA5SP507, MED12,
ZMYM3, CXCR3, ERCC6L, NAP1L2, XIST, ABCB7, PGK1, ATP7A, ENSG00000248503, MIR4328, KLHL4, ENSG00000229693, DIAPH2-AS1, ENSG00000252296, LL0XNC01-250H12.3, TCEAL3, TCEAL1, RADX, TBC1D8B, CLDN2, RBM41, PRPS1, PSMD10, ATG4A, COL4A5,
COL4A6, NXT2, ACSL4, ENSG00000289365, AMMECR1, AMOT, SLC6A14, CT83, NKRF, ENSG00000289864, CUL4B, MCTS1, MEMO1P4, STAG2, ENSG00000232412, SH2D1A, MTND4LP1, MTND4P24, RAB33A, ZNF280C, RAP2C, RAP2C-AS1, ZNF75D, RNU6-972P, ATP11C,
RNA5SP524, IDS, GABRA3, ENSG00000063587, L1CAM, ARHGAP4, AC245140.3, SLC10A3, ENSG00000224069, SPRY3, TMLHE, VAMP7, LINC01409, ENSG00000291215, FAM41C, ENSG00000272438, LINC02593, SAMD11, NOC2L, C1orf159, LINC01342, SDF4, INTS11, CPTP, CCNL2,
MRPL20-AS1, NADK, AL590822.1, MORN1, RER1, PRXL2B, ENSG00000289610, TPRG1L, AL513320.1, LRRC47, C1orf174, LINC01134, ENSG00000289893, ICMT, ICMT-DT, GPR153, KLHL21, UTS2, PARK7, ENSG00000232912, PIK3CD, CTNNBIP1, AL139424.3, AL354956.1, PEX14,
TARDBP, SRM, EXOSC10, ENSG00000230337, MTOR-AS1, UBIAD1, ENSG00000238199, MAD2L2, AGTRAP, PLOD1, VPS13D, DHRS3, ENSG00000288927, AC254633.1, PDPN, FHAD1, LOC124903852, RSC1A1, SPEN, SPEN-AS1, AL355994.3, FBXO42, NBPF1, CROCCP2, BX284668.6,
ENSG00000290122, CROCC, SDHB, PADI1, RCC2, ENSG00000290096, ARHGEF10L, AL357509.1, ENSG00000235282, UBR4, EMC1-AS1, MRTO4, EMC1, PLA2G2E, PLA2G2F, LINC01757, CAMK2N1, EIF4G3, AL031005.2, ENSG00000283234, EPHB2, ENSG00000289014, ENSG00000261326, HNRNPR, TCEA3,
RPL11, LYPLA2, AL590609.3, STPG1, RCAN3AS, RPL26P8, RUNX3, ENSG00000284657, ENSG00000261349, TMEM50A, RHCE, MACO1, AUNIP, AL033528.2, ENSG00000223624, ENSG00000252190, LOC124900433, EXTL1, PDIK1L, ZNF593OS, CEP85, CRYBG2, DHDDS, MIR1976, GPATCH3,
TMEM222, SYTL1, AHDC1, FGR, STX12, AL020997.2, PTAFR, SESN2, SNORA73B, SNORA73A, SNORA61, AL009181.1, EPB41, TMEM200B, SRSF4, MECR, LAPTM5, AL137027.1, PUM1, TINAGL1, PEF1, ENSG00000235790, AC114488.3, AL354919.1, AL136115.2
